Organism: Homo sapiens
Source: Enrichr library Rummagene signatures
Set type: gene sets mined from supplementary tables of open-access papers
Resource: https://rummagene.com/

Labelled up (31):
- ACE (angiotensin I converting enzyme)
- ADSS1 (adenylosuccinate synthase 1)
- APOE (apolipoprotein E)
- ARMC9 (armadillo repeat containing 9)
- CA12 (carbonic anhydrase 12)
- CCL18 (C-C motif chemokine ligand 18)
- CCL3 (C-C motif chemokine ligand 3)
- CCL3L1 (C-C motif chemokine ligand 3 like 1)
- CCL3L3 (C-C motif chemokine ligand 3 like 3)
- COL1A1 (collagen type I alpha 1 chain)
- COL1A2 (collagen type I alpha 2 chain)
- COL3A1 (collagen type III alpha 1 chain)
- COL5A1 (collagen type V alpha 1 chain)
- COL5A2 (collagen type V alpha 2 chain)
- EDNRB (endothelin receptor type B)
- FHAD1 (forkhead associated phosphopeptide binding domain 1)
- FLNC (filamin C)
- LOX (lysyl oxidase)
- LUM (lumican)
- MMP19 (matrix metallopeptidase 19)
- PAPPA (pappalysin 1)
- PCOLCE2 (procollagen C-endopeptidase enhancer 2)
- PDGFRA (platelet derived growth factor receptor alpha)
- PIEZO2 (piezo type mechanosensitive ion channel component 2)
- PTGIS (prostaglandin I2 synthase)
- SERPINE1 (serpin family E member 1)
- SLC16A10 (solute carrier family 16 member 10)
- SPP1 (secreted phosphoprotein 1)
- TMEM26 (transmembrane protein 26)
- TPST1 (tyrosylprotein sulfotransferase 1)
- TSPAN13 (tetraspanin 13)

Set: PMC5342745-oncotarget-07-75339-s002.xlsx-S2 TAM up-Dataset S2 Genes Upregulated In TAMs TAM pMPH FC 3 0
Study: PMC5342745
